microRNA set: spinal cord ventral commissure morphogenesis (GO:0021965)
Species: Homo sapiens
Database: miEAA, GO Annotations indirect mature

microRNAs (35):
hsa-miR-4464, hsa-miR-6769b-5p, hsa-miR-26b-5p, hsa-miR-3170, hsa-miR-6747-5p, hsa-miR-1-3p, hsa-miR-654-5p, hsa-miR-4664-5p, hsa-miR-4455, hsa-miR-5572, hsa-miR-574-5p, hsa-miR-466, hsa-miR-92a-2-5p, hsa-miR-608, hsa-miR-541-3p, hsa-miR-6737-5p, hsa-miR-450a-2-3p, hsa-miR-6819-5p, hsa-miR-31-5p, hsa-miR-6769a-5p, hsa-miR-3650, hsa-miR-218-5p, hsa-miR-4643, hsa-miR-223-5p, hsa-miR-4260,
hsa-miR-6740-5p, hsa-miR-4651, hsa-miR-6855-5p, hsa-miR-95-5p, hsa-miR-6793-3p, hsa-miR-6867-5p, hsa-miR-4748, hsa-miR-342-5p, hsa-miR-6812-5p, hsa-miR-4789-3p
